GM1 gangliosidosis
Xenopus tropicalis, Alliance of Genome Resources disease annotations

A gangliosidosis that is characterized by progressive destruction of nerve cells in the brain and spinal cord and that has material basis in mutations in the gene encoding beta-galactosidase-1 (GLB1) resulting in build up of GM1 ganglioside.

Identifier: DOID:3322
Synonyms: Beta-Galactosidase-1 (GLB1) Deficiency; beta galactosidase 1 deficiency; Beta Galactosidase 1 Deficiency Disease; beta Galactosidase Deficiency; Beta Galactosidosis; Deficiencies, GLB1
Parent terms: is a gangliosidosis
Child terms with annotated genes: GM1 gangliosidosis type 3 (1); GM1 gangliosidosis type 2 (1); GM1 gangliosidosis type 1 (1)
Evidence codes: IEA electronic annotation

Associated genes (1):
- glb1 (galactosidase beta 1): implicated via orthology, IEA based on GLB1 (Hsa), Glb1 (Mmu)
